LMCD1 (Homo sapiens): relations recorded in MSigDB transcription factor motif sets

LMCD1 has its expression controlled by ATF1; ATF2; ATF3; CREB1; JUN; MEF2A; SRF.